U11/U12 snRNP
Bos taurus, Gene Ontology annotations

A ribonucleoprotein complex that is formed by the association of the U11 and U12 small nuclear ribonucleoproteins.

Identifier: GO:0034693
Synonyms: snRNP U11/U12
Parent terms: is a spliceosomal snRNP complex
Aspect: cellular component
Evidence codes: IEA electronic annotation

Genes annotated directly: part of, IEA (9):
- RNPC3 (RNA binding region (RNP1, RRM) containing 3)
- SF3B2 (splicing factor 3b subunit 2)
- SNRNP48 (small nuclear ribonucleoprotein U11/U12 subunit 48)
- SF3B5 (splicing factor 3b subunit 5)
- SF3B3 (splicing factor 3b subunit 3)
- SNRPB (small nuclear ribonucleoprotein polypeptides B and B1)
- PDCD7 (programmed cell death 7)
- SNRPD2 (small nuclear ribonucleoprotein D2 polypeptide)
- SNRNP35 (small nuclear ribonucleoprotein U11/U12 subunit 35)
